receptor-mediated virion attachment to host cell
Sus scrofa, Gene Ontology annotations

The process by which a virion attaches to a host cell by binding to a receptor on the host cell surface.

Identifier: GO:0046813
Synonyms: virion attachment, binding of host cell surface receptor
Parent terms: is a virion attachment to host cell
Child terms with annotated genes: entry receptor-mediated virion attachment to host cell (2)
Aspect: biological process
Evidence codes: IEA electronic annotation

Genes annotated directly: involved in, IEA (4):
LRRC15, GAS6, ICAM1, ACE2

Further genes annotated to more specific terms (1):
- TMPRSS2 (transmembrane serine protease 2)
